Relations of Homo sapiens PAIP1 in MSigDB transcription factor motif sets, through Pathway Commons

PAIP1 has its expression controlled by LEF1.